Organism: Caenorhabditis elegans
Source: Gene Ontology annotations
Aspect: molecular function
Evidence codes: IBA biological aspect of ancestor; IEA electronic annotation

Genes annotated directly (2):
- grk-1: enables, IEA
- grk-2: enables, IEA; IBA

GO term: G protein-coupled receptor kinase activity
Catalysis of the reaction: ATP + G protein-coupled receptor = ADP + G protein-coupled receptor phosphate.
Identifier: GO:0004703
Synonyms: G protein coupled receptor phosphorylating protein kinase activity; G-protein-coupled receptor phosphorylating protein kinase activity; GPCR phosphorylating protein kinase activity
Parent terms: is a protein serine/threonine kinase activity
